GO term: procollagen-proline 4-dioxygenase complex
Species: Rattus norvegicus
Database: Gene Ontology annotations
Description: A protein complex that catalyzes the formation of procollagen trans-4-hydroxy-L-proline and succinate from procollagen L-proline and 2-oxoglutarate, requiring Fe2+ and ascorbate. Contains two alpha subunits that contribute to most parts of the catalytic sites, and two beta subunits that are identical to protein-disulfide isomerase.
Identifier: GO:0016222
Parent terms: is a endoplasmic reticulum protein-containing complex; is a oxidoreductase complex
Aspect: cellular component
Evidence codes: IBA biological aspect of ancestor; IEA electronic annotation; ISO sequence orthology; TAS traceable author statement

Genes annotated directly (4):
- P4ha1 (prolyl 4-hydroxylase subunit alpha 1): part of, IBA; IEA; ISO
- P4ha2 (prolyl 4-hydroxylase subunit alpha 2): part of, IBA; IEA; ISO
- P4ha3 (prolyl 4-hydroxylase subunit alpha 3): part of, TAS PMID:14500733; IBA
- P4hb (prolyl 4-hydroxylase subunit beta): part of, IEA; ISO
